Gene list: retinol BOSS
Species: Homo sapiens
Database: Enrichr library DSigDB
Set type: genes related to a drug: targets, kinase assay hits, perturbation signatures and literature links
Resource: http://tanlab.ucdenver.edu/DSigDB/DSigDBv1.0/

Genes (135):
- ABCA1 (ATP binding cassette subfamily A member 1)
- ACKR5 (atypical chemokine receptor 5)
- AKR1B1 (aldo-keto reductase family 1 member B)
- ALB (albumin)
- ALDH1A1 (aldehyde dehydrogenase 1 family member A1)
- ALDH1A2 (aldehyde dehydrogenase 1 family member A2)
- ALDH1A3 (aldehyde dehydrogenase 1 family member A3)
- ALDH1B1 (aldehyde dehydrogenase 1 family member B1)
- AR (androgen receptor)
- ARL1 (ARF like GTPase 1)
- ATP8A2 (ATPase phospholipid transporting 8A2)
- AURKB (aurora kinase B)
- AWAT2 (acyl-CoA wax alcohol acyltransferase 2)
- BBS9 (Bardet-Biedl syndrome 9)
- BCO1 (beta-carotene oxygenase 1)
- BCO2 (beta-carotene oxygenase 2)
- CASP3 (caspase 3)
- CBL (Cbl proto-oncogene)
- CD4 (CD4 molecule)
- CD44 (CD44 molecule (IN blood group))
- CD8A (CD8 subunit alpha)
- CEACAM1 (CEA cell adhesion molecule 1)
- CKAP4 (cytoskeleton associated protein 4)
- CP (ceruloplasmin)
- CSF2 (colony stimulating factor 2)
- CSN2 (casein beta)
- CX3CR1 (C-X3-C motif chemokine receptor 1)
- CXCL8 (C-X-C motif chemokine ligand 8)
- CYGB (cytoglobin)
- CYP19A1 (cytochrome P450 family 19 subfamily A member 1)
- CYP26A1 (cytochrome P450 family 26 subfamily A member 1)
- CYP2B6 (cytochrome P450 family 2 subfamily B member 6)
- CYP2C8 (cytochrome P450 family 2 subfamily C member 8)
- DDR2 (discoidin domain receptor tyrosine kinase 2)
- DECR1 (2,4-dienoyl-CoA reductase 1)
- DHRS11 (dehydrogenase/reductase 11)
- DHRS3 (dehydrogenase/reductase 3)
- DHRS9 (dehydrogenase/reductase 9)
- EGFR (epidermal growth factor receptor)
- EPHB2 (EPH receptor B2)
- ESR1 (estrogen receptor 1)
- F3 (coagulation factor III, tissue factor)
- FOXP3 (forkhead box P3)
- GGT2P (gamma-glutamyltransferase 2, pseudogene)
- GINS1 (GINS complex subunit 1)
- GP6 (glycoprotein VI platelet)
- GPX1 (glutathione peroxidase 1)
- GRK2 (G protein-coupled receptor kinase 2)
- GRN (granulin precursor)
- HBB (hemoglobin subunit beta)
- HDAC2 (histone deacetylase 2)
- HFE (homeostatic iron regulator)
- HNF4A (hepatocyte nuclear factor 4 alpha)
- HOXA4 (homeobox A4)
- HP (haptoglobin)
- HPD (4-hydroxyphenylpyruvate dioxygenase)
- HSD11B1 (hydroxysteroid 11-beta dehydrogenase 1)
- HSD17B6 (hydroxysteroid 17-beta dehydrogenase 6)
- HSPB1 (heat shock protein family B (small) member 1)
- HTT (huntingtin)
- IFIH1 (interferon induced with helicase C domain 1)
- IFNA1 (interferon alpha 1)
- IFNG (interferon gamma)
- IGFBP1 (insulin like growth factor binding protein 1)
- IL10 (interleukin 10)
- IL13 (interleukin 13)
- IL1B (interleukin 1 beta)
- IL2 (interleukin 2)
- IL27 (interleukin 27)
- IL3 (interleukin 3)
- IL4 (interleukin 4)
- IL5 (interleukin 5)
- IL6 (interleukin 6)
- INS (insulin)
- INSR (insulin receptor)
- ISYNA1 (inositol-3-phosphate synthase 1)
- KCNH2 (potassium voltage-gated channel subfamily H member 2)
- KDM5A (lysine demethylase 5A)
- KRT6B (keratin 6B)
- LDHA (lactate dehydrogenase A)
- LEP (leptin)
- LPL (lipoprotein lipase)
- LRAT (lecithin retinol acyltransferase)
- MAOB (monoamine oxidase B)
- MAPK3 (mitogen-activated protein kinase 3)
- MAPT (microtubule associated protein tau)
- MMP1 (matrix metallopeptidase 1)
- MMP2 (matrix metallopeptidase 2)
- MMP9 (matrix metallopeptidase 9)
- MPO (myeloperoxidase)
- MTR (5-methyltetrahydrofolate-homocysteine methyltransferase)
- NANS (N-acetylneuraminate synthase)
- NELFCD (negative elongation factor complex member C/D)
- NFE2L2 (NFE2 like bZIP transcription factor 2)
- NR1I2 (nuclear receptor subfamily 1 group I member 2)
- NR3C1 (nuclear receptor subfamily 3 group C member 1)
- NSG1 (neuronal vesicle trafficking associated 1)
- OPTN (optineurin)
- PCNA (proliferating cell nuclear antigen)
- PGD (phosphogluconate dehydrogenase)
- PHETA1 (PH domain containing endocytic trafficking adaptor 1)
- PITX1 (paired like homeodomain 1)
- PLXNA3 (plexin A3)
- PNPLA3 (patatin like domain 3, 1-acylglycerol-3-phosphate O-acyltransferase)
- POLD4 (DNA polymerase delta 4, accessory subunit)
- POLR2D (RNA polymerase II subunit D)
- PPARG (peroxisome proliferator activated receptor gamma)
- PRRT2 (proline rich transmembrane protein 2)
- PTH (parathyroid hormone)
- RARA (retinoic acid receptor alpha)
- RBP5 (retinol binding protein 5)
- RDH10 (retinol dehydrogenase 10)
- RETN (resistin)
- RHO (rhodopsin)
- RHOD (ras homolog family member D)
- RNASEH2A (ribonuclease H2 subunit A)
- RUNX2 (RUNX family transcription factor 2)
- SERPINB2 (serpin family B member 2)
- SLC22A3 (solute carrier family 22 member 3)
- SLC25A20 (solute carrier family 25 member 20)
- SLC7A1 (solute carrier family 7 member 1)
- SOD1 (superoxide dismutase 1)
- SREBF1 (sterol regulatory element binding transcription factor 1)
- STRA6 (signaling receptor and transporter of retinol STRA6)
- STRA8 (stimulated by retinoic acid 8)
- TDP1 (tyrosyl-DNA phosphodiesterase 1)
- TGM2 (transglutaminase 2)
- TLR4 (toll like receptor 4)
- TNF (tumor necrosis factor)
- TNFAIP1 (TNF alpha induced protein 1)
- TNFSF11 (TNF superfamily member 11)
- TP53 (tumor protein p53)
- TTR (transthyretin)
- UCHL5 (ubiquitin C-terminal hydrolase L5)
- VDR (vitamin D receptor)
